Organism: Homo sapiens
Source: Enrichr library DepMap WG CRISPR Screens Broad CellLines 2019
Set type: genes whose CRISPR knockout reduces the fitness of a cancer cell line
Resource: https://depmap.org/

Genes (278):
VPS37C, FLII, FPGS, USH1G, UQCC1, TRIM54, MT2A, RAB18, MZF1, CD2BP2, SGPP1, RARRES2, RBM15, SCAF4, CEP152, FZR1, IST1, CHRND, ASF1A, SSB, SOX15, GCSH, LEO1, ELOF1, DDN,
SPDYE1, OR2A1, GOLGA8N, RRAGA, DGCR8, HERC2, NAMPT, CAND1, RPIA, H2AC14, WBP1L, PSAT1, KMT2D, MSRB1, TVP23C, DLST, SNRPA, MEMO1, IER3IP1, PTAR1, WDR83, SLBP, RIF1, TRAF2, LIN54,
ATP1B3, LINC02875, H2BC10, KLF5, ADAR, CAB39, TXNDC17, ZNF638, UQCC2, OVCA2, BTF3, LENG1, MTHFD1, TEFM, GGNBP2, ACSL3, EIF3J, LRP4, EFR3A, USP17L5, MED27, TRIM49C, PUM1, WBP4, SBK1,
RFK, RBM18, TPK1, ASF1B, GET4, DPPA5, CSDE1, DCAF15, ATAD5, SUCLA2, ATIC, TBC1D28, DPH1, FANCM, ZNF133, ZZZ3, KEAP1, GOLT1B, CLUH, DNAJA1, ZC3HC1, DDX19B, CWC25, TMEM143, IPPK,
COG7, OGDH, IPO5, TP63, TWF1, WRN, THUMPD1, ZNF24, NSMCE4A, ZBTB45, ZNF629, FAAP100, LUZP1, ZBTB7A, NFATC2IP, OSBP, RAC3, SUCO, OR4M2, ECT2L, BIRC2, MINDY2, KHSRP, SLC39A10, NPIPB6,
USP1, ANKRD11, BOLA2, COPS9, NXT1, KRT17, CCDC144A, COX11, DCPS, USE1, ATP6V0D1, CCDC144NL, RBX1, TAF1A, LIMS1, UBFD1, GPATCH1, RHEB, H2AC18, RNASEH2B, HCRTR1, CHTOP, TRIP12, POM121C, NMNAT1,
CPAP, SETD5, SPTSSA, RFFL, FANCD2, DLD, TSLIG1, ASH2L, GOLGA6L10, KGD4, WDR54, PIGH, OR4N2, TMEM127, GFPT1, CAD, NSRP1, C19orf25, OR4N4, GART, PAGR1, PSMD9, GTF2H2, YPEL1, ZNF658,
RFC1, UBE2S, PEX1, SLC4A7, UMPS, SLC25A19, COA5, KCTD5, GABPB1, SPRING1, ABCB10, FANCL, ADSS2, LIPT1, CCDC51, WDR83OS, RAD1, UTP6, VPS72, TMEM82, CCDC12, NPIPB5, FOSL2, UCHL5, NPIPA5,
VPS36, TSC22D2, WDR48, FAM229A, SREBF1, TBC1D29P, FITM2, LIAS, ARF1, PPME1, KIF20A, IDH3A, TMEM167A, POLR1G, CYB5B, TAPT1, BET1, NCDN, PXN, TM7SF2, RNH1, PALB2, SLC2A1, CLPS, RNASEH2A,
BRAP, UPF3A, YTHDF2, HNRNPA1L2, RBIS, ABCG1, PFAS, ITPK1, YJEFN3, ZNF551, STRA13, SUCLG1, INPP5K, PNISR, LARP4, CYP4F11, MCRS1, RMI2, FANCF, TYMS, GOLGA6L6, EGLN2, NAA30, TIMM17A, CS,
LIN52, STAMBP, CSH2, PNRC2, ATP5PO, RBM33, SNRPB2, DDX39B, ATP5F1A, TBL1XR1, UBE2C, PAICS, OR4Q3, RBM4, CMIP, CDK12, CTDSPL2, EME1, RNF41, UXS1, NUP58, SMARCA4, WHAMM, SLX1A, EIF4EBP1,
CAMLG, LTB4R2, MUS81

Gene set: HCC1806
